Organism: Mus musculus
Source: Alliance of Genome Resources disease annotations
Evidence codes: IEA electronic annotation

Associated genes (1):
- Lyrm4 (LYR motif containing 4): implicated via orthology, IEA based on LYRM4 (Hsa)

Disease: combined oxidative phosphorylation deficiency 19
A combined oxidative phosphorylation deficiency that has material basis in homozygous or compound heterozygous mutation in the LYRM4 gene on chromosome 6p25.1.
Identifier: DOID:0111476
Synonyms: COXPD19; LYRM4-related condition; severe neonatal lactic acidosis due to NFS1-ISD11 complex deficiency
Parent terms: is a autosomal recessive disease; is a combined oxidative phosphorylation deficiency
